hsa-miR-2276
Homo sapiens, Harmonizome dataset TargetScan Predicted Nonconserved microRNA Targets

Link: http://www.targetscan.org/cgi-bin/targetscan/vert_70/targetscan.cgi?mirg=hsa-miR-2276
Set type: microRNA
Association: target gene-microRNA associations predicted using nonconserved miRNA seed sequences
Measurement: association by computational motif search

Genes (455):
SEMA6D PLPPR4 MGST2 COX15 HPSE2 DSC1 PTER NUDT12 CCNK CD164 UBE2E1 RNF139 TRIM14 HERC4 HTR3D RASSF10 ADTRP PAX9 MPDU1 AADACL2 MANF IL1R1 STEAP1B DUSP12 MAP7
CYP19A1 MAGEB6 NR4A3 RSRP1 SSPN MYO3B SLC26A2 KIF1A DCAF17 ITSN1 TMEM230 CD55 SCPEP1 MLC1 WFDC5 CBX1 DENND1B PIWIL2 TREM1 ZBTB24 DEFA4 CYTH3 PDZD9 TPMT BHLHE22
FERMT1 QKI HORMAD1 TTC39B NBPF14 CYP7A1 RAP2A TCEAL4 SELL ARSA BBOF1 ENTPD6 KCNS1 HSBP1 PHKA1 MED26 PRSS16 CXCL13 ZNF808 ANXA11 PTTG1IP ARHGEF17 SOX13 PDE6A DPH7
PCGF3 TMEM225 CDR2 DCTN4 CENPM WEE2 TP63 SACM1L MMP10 RFX6 ICE1 ETV6 DUSP26 NSUN2 TVP23C CFAP73 CREM TUSC3 TLK2 GTF2A2 HSF2 LCOR NEK1 C10orf67 PPP2R5A
SPOP DOCK9 SLC17A1 MCAM FAM219B ADAM19 ABHD10 PTGIR GCNT4 PCDH17 TNFRSF25 ACTC1 JADE3 ZFHX2 CPLANE2 L3MBTL1 GATD3 ABRAXAS1 SMUG1 SEC14L4 CDK13 RAPGEFL1 ARHGEF26 LSG1 HS3ST3B1
TRMT10B KCNA1 SOX18 PRODH OLFML2A SEMA3A CDH1 ARL3 TTLL6 PAXBP1 CREBL2 SCG5 SLC22A3 PHKA2 OTULINL HMGXB4 KRCC1 ETV1 SPCS2 HACD3 BFAR LAMTOR3 PRDX6 CDC73 FAM133A
ILDR2 FLRT1 LMBR1 NSFL1C GOLGB1 ZCCHC10 FAM217B RBM12B ZDHHC23 UNC13B GPR161 CYYR1 CATSPER3 GABRE POLR3G LMO4 ST6GALNAC3 DNAJC10 RCSD1 ORAI3 IL21 IPO5 ZBED2 SLC8A1 NSD2
SFT2D2 DNAJC3 MMP7 OPRM1 ITGB3BP SENP7 RFFL DOK7 NAGS TRIM36 IDI1 NTM DDX3Y ATXN7 SLK RHBDD1 ZFAND6 TENT5C FBLN1 VCP ANKRD46 CEP76 ATP6V1A TNP2 LOC401052
AKAP1 LIPA KPNA2 CANX HMBOX1 TLE3 MBNL3 SLFN5 RBMS3 MALL LRRC40 HOXB7 ZDHHC22 BRD1 RND1 USP36 MRGPRF ZMYM5 RBSN MPHOSPH8 TMEM45B MRS2 ARHGAP11A GBP2 KLF3
TCAF1 PITPNB NBPF3 CYBB MINAR1 DDC DNMT3A PDE6H YTHDF2 SMARCC1 USP24 SEPTIN3 FAM107B XYLB TRMT61B KLHL25 FLNB PKNOX2 PPP2R2A RCC2 FKBP7 LRRC59 AKAP7 VEZT NBPF15
EARS2 TNFRSF11B TMPRSS11B CDKL2 TRIM66 MEGF11 SRGAP2 GDF9 MGLL PRPF38B ARFGAP3 MAGI1 OLIG2 TMEM71 VENTX EFHC1 UBE2N MAIP1 RAPGEF1 GPA33 GPD2 COPZ1 PNO1 PDZD4 LAMP1
FGF17 SFRP4 HSPB8 LIG3 PIMREG TP53 NR2C2AP GTF3C1 PIP4K2A RALGAPA2 SCG3 HOXC8 MTMR11 ZBTB9 ZNF782 RHOU ASF1A EGF PARP9 JMJD4 GNAI1 LETMD1 MBOAT4 SPTLC2 MYCL
UAP1 PRRG4 SSX4 CDC27 RP2 SSX4B ESR2 TFCP2L1 KCNC3 DYNC1I1 PTCD3 EPOR KIFC3 GPR65 BCL2L11 E2F3 SLC39A8 ASH2L ABCG5 MXRA7 MAML2 TRIM11 TENT5A RAP2B PDK3
PRKRIP1 RALGAPA1 KCTD14 FBXO3 PALD1 SPICE1 GHR STXBP5 AVEN ADHFE1 LYRM9 CCDC140 PEAK1 DBF4B ANKRD24 TRIAP1 ELP2 CTDSPL DDAH1 KRT6B ITPRIPL2 BCAT1 ZNF701 SPI1 FHIP1A
RAB5A CHURC1 SH3BGRL SUCLG1 TAGAP PIRT GSE1 TBL1XR1 ANO5 RUNX2 GPC6 ZNF578 STK39 ZC3H10 ZFP90 HCCS UBR1 CRX CCDC68 ATP5MC3 ZNF202 BET1 DRP2 SEPTIN9 CASC3
HIGD1A TRIM67 PPARGC1B TLE1 PDCD2 PTPRK FBXL17 SLC16A14 PLP1 MKNK2 TMTC4 TRIM41 TCP10L2 COX18 TMEM79 SYT13 RFC2 WNT16 SBSPON SLC17A6 TTC22 FERRY3 ZNF229 CNP SMLR1
TOMM70 DNAJC30 SGMS2 GUCY2C GFAP MYPN DRAM2 CHKA CYP2U1 ELN RNF11 SFXN1 TLL1 BAG5 ZXDA ADAMTS14 ZCCHC7 CLMB AGPAT5 STEAP2 APLNR SH3TC2 KLHDC10 ZNF761 KITLG
CREG2 ZNF181 CPEB1 ADAM10 LRRFIP1 LMX1B ZNF302 POLR2E DHCR24 PHACTR4 PNISR NTRK2 S1PR3 CSNK1A1 MYO1B STEAP3 HS2ST1 PLD1 C7orf57 CA5B CCDC89 OGFOD1 ZNF618 RDX TIFA
PNMA8B NBPF11 TIMCC CNRIP1 SLC41A2
